Organism: Homo sapiens
Source: miEAA, miRWalk GO mature

microRNAs (19):
- hsa-miR-122-5p
- hsa-miR-128-3p
- hsa-miR-148b-3p
- hsa-miR-17-5p
- hsa-miR-181a-5p
- hsa-miR-181d-5p
- hsa-miR-186-5p
- hsa-miR-193b-3p
- hsa-miR-196a-5p
- hsa-miR-324-5p
- hsa-miR-331-3p
- hsa-miR-340-3p
- hsa-miR-423-5p
- hsa-miR-484
- hsa-miR-589-5p
- hsa-miR-615-3p
- hsa-miR-92b-3p
- hsa-miR-93-5p
- hsa-miR-96-5p

microRNA set: GO0004619 phosphoglycerate mutase activity
